exosome (RNase complex)
Rattus norvegicus, Gene Ontology annotations

A ribonuclease complex that has 3-prime to 5-prime exoribonuclease activity and possibly endoribonuclease activity, producing 5-prime-phosphomonoesters. Participates in a multitude of cellular RNA processing and degradation events preventing nuclear export and/or translation of aberrant RNAs. Restricted to processing linear and circular single-stranded RNAs (ssRNA) only. RNAs with complex secondary structures may have to be unwound or pre-processed by co-factors prior to entering the complex, esp if the 3-prime end is structured.

Identifier: GO:0000178
Synonyms: exosome (ribonucleasease complex); exosome multienzyme ribonuclease complex
Parent terms: is a exoribonuclease complex; part of intracellular anatomical structure
Child terms with annotated genes: nuclear exosome (RNase complex) (14); cytoplasmic exosome (RNase complex) (11)
Aspect: cellular component
Evidence codes: IEA electronic annotation; ISO sequence orthology; ISS sequence or structural similarity

Genes annotated directly (6):
- Exosc7 (exosome component 7): part of, ISO
- Dis3l (DIS3-like exosome 3'-5' exoribonuclease): part of, IEA
- Exosc9 (exosome component 9): part of, IEA; ISS; ISO
- Exosc5 (exosome component 5): part of, ISO
- Mphosph6 (M phase phosphoprotein 6): part of, ISO
- Mtrex (Mtr4 exosome RNA helicase): colocalizes with, IEA | part of, ISO

Genes annotated directly: part of, IEA; ISO (7):
Exosc1, Exosc10, Exosc2, Exosc3, Exosc4, Exosc6, Exosc8

Shown not to apply (1):
- Zfp36 (zinc finger protein 36): colocalizes with, ISS | located in, ISO

Further genes annotated to more specific terms (6):
- Carhsp1 (calcium regulated heat stable protein 1)
- Dis3 (DIS3 exosome endoribonuclease and 3'-5' exoribonuclease)
- Gtpbp1 (GTP binding protein 1)
- Nvl (nuclear VCP-like)
- Tex54 (testis expressed 54)
- Wdr74 (WD repeat domain 74)
